Organism: Homo sapiens
Source: Harmonizome dataset GO Molecular Function Annotations 2023
Set type: molecular function
Association: gene-molecular function associations from curated gene annotations
Measurement: association by literature curation

Genes (23):
FGF1 FGF17 FGF5 FGF18 KLB FGF2 FGF21 FGF8 FGF9 FGF23 FGF7 FGF4 NPTN FGF19 FGF3 KL FGF16 FGF10 FGF22 FGF6 FRS2 FRS3 FGF20

Set: fibroblast growth factor receptor binding
Interacting selectively and non-covalently with the fibroblast growth factor receptor (FGFR). (Gene Ontology, GO_0005104)
Link: http://amigo.geneontology.org/amigo/term/GO:0005104
